microRNA set: protein K48-linked ubiquitination (GO:0070936)
Species: Homo sapiens
Database: miEAA, GO Annotations indirect mature

microRNAs (1190):
hsa-miR-4710, hsa-miR-21-5p, hsa-miR-4524b-3p, hsa-miR-497-5p, hsa-miR-1226-3p, hsa-miR-340-5p, hsa-miR-4661-3p, hsa-miR-4439, hsa-miR-18b-5p, hsa-miR-6504-3p, hsa-miR-32-5p, hsa-miR-6131, hsa-miR-134-3p, hsa-miR-668-5p, hsa-miR-3614-5p, hsa-miR-6848-5p, hsa-miR-6811-5p, hsa-miR-944, hsa-miR-548bb-3p, hsa-miR-548ak, hsa-miR-3184-5p, hsa-miR-6514-3p, hsa-miR-4786-5p, hsa-miR-6833-3p, hsa-miR-373-5p,
hsa-miR-324-3p, hsa-miR-520e-3p, hsa-miR-4418, hsa-miR-4703-5p, hsa-miR-7852-3p, hsa-miR-593-5p, hsa-miR-1270, hsa-miR-766-3p, hsa-miR-6888-5p, hsa-miR-3160-3p, hsa-miR-330-5p, hsa-miR-4795-3p, hsa-miR-1277-5p, hsa-miR-492, hsa-miR-3125, hsa-miR-3120-3p, hsa-miR-4690-5p, hsa-miR-194-5p, hsa-miR-148b-3p, hsa-miR-6837-3p, hsa-miR-4457, hsa-miR-16-5p, hsa-miR-5700, hsa-miR-6794-3p, hsa-miR-6785-5p,
hsa-miR-3155a, hsa-miR-454-3p, hsa-miR-4654, hsa-miR-374b-5p, hsa-miR-424-5p, hsa-miR-29b-3p, hsa-miR-367-3p, hsa-miR-1249-5p, hsa-miR-1297, hsa-miR-4764-5p, hsa-miR-4537, hsa-miR-323a-5p, hsa-miR-6883-5p, hsa-miR-450a-1-3p, hsa-miR-4742-3p, hsa-miR-15a-5p, hsa-miR-27a-3p, hsa-miR-5197-3p, hsa-miR-548b-5p, hsa-miR-520d-5p, hsa-miR-4465, hsa-miR-4652-5p, hsa-miR-619-5p, hsa-miR-200c-3p, hsa-miR-6853-3p,
hsa-miR-6759-5p, hsa-miR-4794, hsa-miR-4517, hsa-miR-182-5p, hsa-miR-19b-3p, hsa-miR-3121-5p, hsa-miR-3144-5p, hsa-miR-4735-3p, hsa-miR-3934-5p, hsa-miR-4474-3p, hsa-miR-4423-5p, hsa-miR-29c-3p, hsa-miR-142-5p, hsa-miR-3122, hsa-miR-4325, hsa-miR-133a-3p, hsa-miR-606, hsa-miR-4330, hsa-miR-6829-5p, hsa-miR-6772-3p, hsa-miR-188-3p, hsa-miR-450b-5p, hsa-miR-6873-3p, hsa-miR-1303, hsa-miR-6766-5p,
hsa-miR-7159-5p, hsa-miR-16-2-3p, hsa-miR-3149, hsa-miR-518f-5p, hsa-miR-5588-5p, hsa-miR-1179, hsa-miR-3926, hsa-miR-4786-3p, hsa-miR-514b-5p, hsa-miR-5193, hsa-miR-6799-3p, hsa-miR-190a-3p, hsa-miR-6810-5p, hsa-miR-302b-3p, hsa-miR-6826-5p, hsa-miR-6771-5p, hsa-miR-106b-5p, hsa-miR-501-5p, hsa-miR-6871-3p, hsa-miR-3135a, hsa-miR-939-3p, hsa-miR-216b-3p, hsa-miR-6500-3p, hsa-miR-4694-3p, hsa-miR-6516-5p,
hsa-miR-6756-5p, hsa-miR-6736-5p, hsa-miR-24-3p, hsa-miR-1206, hsa-miR-8064, hsa-miR-23a-3p, hsa-miR-6734-3p, hsa-miR-548w, hsa-miR-6796-3p, hsa-miR-130b-3p, hsa-miR-193b-5p, hsa-miR-216a-5p, hsa-miR-3159, hsa-miR-5687, hsa-miR-4700-5p, hsa-miR-149-3p, hsa-miR-3173-3p, hsa-miR-19a-3p, hsa-miR-125a-5p, hsa-miR-379-3p, hsa-miR-6849-3p, hsa-miR-4635, hsa-miR-5000-3p, hsa-miR-507, hsa-miR-628-5p,
hsa-miR-4443, hsa-miR-5703, hsa-miR-6877-3p, hsa-miR-6887-3p, hsa-miR-4667-3p, hsa-miR-7158-3p, hsa-miR-6795-5p, hsa-miR-4522, hsa-miR-373-3p, hsa-miR-6081, hsa-miR-4283, hsa-miR-421, hsa-miR-7156-3p, hsa-miR-501-3p, hsa-miR-610, hsa-miR-8485, hsa-miR-19a-5p, hsa-miR-320a-3p, hsa-miR-552-5p, hsa-miR-7155-3p, hsa-miR-448, hsa-miR-1304-3p, hsa-miR-539-5p, hsa-miR-6133, hsa-miR-3136-5p,
hsa-miR-1304-5p, hsa-miR-8059, hsa-miR-4510, hsa-miR-3973, hsa-miR-940, hsa-miR-548k, hsa-miR-526b-5p, hsa-miR-6857-3p, hsa-miR-1250-3p, hsa-miR-34c-5p, hsa-miR-6738-5p, hsa-miR-1914-3p, hsa-miR-514a-3p, hsa-miR-25-5p, hsa-miR-4768-5p, hsa-miR-6885-3p, hsa-miR-23c, hsa-miR-494-3p, hsa-miR-107, hsa-miR-6715b-5p, hsa-miR-642a-5p, hsa-miR-590-3p, hsa-miR-5694, hsa-miR-4671-3p, hsa-miR-548ab,
hsa-miR-3613-5p, hsa-miR-6512-3p, hsa-miR-6507-5p, hsa-miR-3606-3p, hsa-miR-6515-5p, hsa-miR-4773, hsa-miR-7843-3p, hsa-let-7f-5p, hsa-miR-4656, hsa-miR-7110-3p, hsa-miR-30d-5p, hsa-miR-500b-3p, hsa-miR-4314, hsa-miR-876-3p, hsa-miR-214-5p, hsa-miR-1228-5p, hsa-miR-4796-3p, hsa-miR-4691-3p, hsa-miR-3681-3p, hsa-miR-571, hsa-miR-181b-5p, hsa-miR-3646, hsa-miR-7107-3p, hsa-miR-3919, hsa-miR-4799-3p,
hsa-miR-22-3p, hsa-miR-4797-5p, hsa-miR-5011-5p, hsa-miR-4740-3p, hsa-miR-603, hsa-miR-144-3p, hsa-miR-3185, hsa-miR-4268, hsa-miR-3165, hsa-miR-4741, hsa-miR-7114-5p, hsa-miR-7977, hsa-miR-6769a-5p, hsa-miR-548an, hsa-miR-1225-3p, hsa-miR-4498, hsa-miR-3176, hsa-miR-376a-5p, hsa-miR-377-3p, hsa-miR-6509-3p, hsa-miR-129-5p, hsa-miR-6758-5p, hsa-miR-486-3p, hsa-miR-1288-5p, hsa-miR-30b-5p,
hsa-miR-652-3p, hsa-miR-375-3p, hsa-miR-6513-3p, hsa-miR-3133, hsa-miR-6814-5p, hsa-miR-101-5p, hsa-miR-6808-5p, hsa-miR-4491, hsa-miR-5787, hsa-miR-2276-5p, hsa-miR-503-5p, hsa-miR-4446-5p, hsa-miR-3670, hsa-miR-4675, hsa-miR-6868-5p, hsa-miR-6806-5p, hsa-miR-186-3p, hsa-miR-1276, hsa-miR-8070, hsa-miR-4726-3p, hsa-miR-633, hsa-miR-6769b-3p, hsa-miR-3622b-5p, hsa-miR-17-3p, hsa-miR-6733-5p,
hsa-miR-221-3p, hsa-miR-143-5p, hsa-miR-769-5p, hsa-miR-548l, hsa-miR-3154, hsa-miR-6870-5p, hsa-miR-4274, hsa-miR-8061, hsa-miR-1273h-5p, hsa-miR-541-5p, hsa-miR-627-3p, hsa-miR-939-5p, hsa-miR-3664-5p, hsa-miR-3666, hsa-miR-128-3p, hsa-miR-5009-3p, hsa-miR-640, hsa-miR-548i, hsa-miR-6837-5p, hsa-miR-3612, hsa-miR-5189-5p, hsa-miR-92b-3p, hsa-miR-372-3p, hsa-miR-548at-5p, hsa-miR-586,
hsa-miR-4295, hsa-miR-4441, hsa-miR-4756-5p, hsa-miR-204-3p, hsa-miR-6800-5p, hsa-miR-3174, hsa-miR-339-5p, hsa-miR-5189-3p, hsa-miR-5584-5p, hsa-miR-573, hsa-miR-380-3p, hsa-miR-6855-3p, hsa-miR-548aa, hsa-miR-5000-5p, hsa-miR-5001-5p, hsa-miR-3123, hsa-miR-1294, hsa-miR-942-5p, hsa-miR-1238-3p, hsa-miR-20b-5p, hsa-miR-6827-5p, hsa-miR-485-5p, hsa-miR-214-3p, hsa-miR-3652, hsa-miR-1915-5p,
hsa-miR-4499, hsa-miR-620, hsa-miR-1184, hsa-miR-4265, hsa-miR-4421, hsa-miR-3193, hsa-miR-411-5p, hsa-miR-7703, hsa-miR-8075, hsa-miR-4731-5p, hsa-miR-6753-5p, hsa-miR-6843-3p, hsa-miR-3620-5p, hsa-miR-877-3p, hsa-miR-3132, hsa-miR-548aq-3p, hsa-miR-4774-3p, hsa-miR-4524a-5p, hsa-miR-7854-3p, hsa-miR-513b-5p, hsa-miR-3155b, hsa-miR-581, hsa-miR-183-5p, hsa-miR-519c-5p, hsa-miR-7158-5p,
hsa-miR-4720-5p, hsa-miR-106a-3p, hsa-miR-329-3p, hsa-miR-942-3p, hsa-miR-3689c, hsa-miR-29a-3p, hsa-miR-1323, hsa-let-7d-5p, hsa-miR-363-3p, hsa-miR-577, hsa-miR-888-5p, hsa-miR-4685-5p, hsa-miR-93-5p, hsa-miR-3668, hsa-miR-4328, hsa-miR-199a-5p, hsa-miR-4668-5p, hsa-miR-3922-3p, hsa-miR-6499-3p, hsa-miR-409-3p, hsa-miR-6755-5p, hsa-miR-6888-3p, hsa-miR-933, hsa-miR-338-5p, hsa-miR-520g-5p,
hsa-miR-4633-3p, hsa-miR-5007-3p, hsa-miR-20b-3p, hsa-miR-361-5p, hsa-miR-7851-3p, hsa-miR-6852-5p, hsa-miR-8054, hsa-miR-4637, hsa-miR-6780b-5p, hsa-miR-1976, hsa-miR-4492, hsa-miR-3158-5p, hsa-miR-1205, hsa-miR-519c-3p, hsa-miR-4435, hsa-miR-1827, hsa-miR-4294, hsa-miR-6878-5p, hsa-miR-520c-3p, hsa-miR-379-5p, hsa-miR-548ar-5p, hsa-miR-5186, hsa-miR-3667-3p, hsa-miR-4735-5p, hsa-miR-5692c,
hsa-miR-151a-3p, hsa-miR-3619-3p, hsa-miR-514a-5p, hsa-miR-200b-3p, hsa-miR-4516, hsa-miR-125b-2-3p, hsa-miR-1247-3p, hsa-miR-6779-5p, hsa-miR-1285-3p, hsa-miR-16-1-3p, hsa-miR-1257, hsa-miR-4470, hsa-miR-6846-5p, hsa-miR-378a-5p, hsa-miR-3153, hsa-miR-3124-3p, hsa-miR-302a-3p, hsa-miR-6513-5p, hsa-miR-548x-5p, hsa-miR-331-3p, hsa-miR-141-5p, hsa-miR-124-3p, hsa-miR-152-3p, hsa-miR-203a-5p, hsa-miR-6743-5p,
hsa-miR-491-3p, hsa-miR-137-3p, hsa-miR-8068, hsa-miR-4783-5p, hsa-miR-5007-5p, hsa-miR-105-5p, hsa-miR-6506-5p, hsa-miR-8087, hsa-miR-548am-5p, hsa-miR-449b-5p, hsa-miR-4763-5p, hsa-miR-1255b-2-3p, hsa-miR-6784-3p, hsa-miR-199b-5p, hsa-miR-7109-3p, hsa-miR-6826-3p, hsa-miR-4524a-3p, hsa-miR-4267, hsa-miR-4688, hsa-miR-215-3p, hsa-miR-6857-5p, hsa-miR-6823-5p, hsa-miR-4302, hsa-miR-6747-3p, hsa-miR-520g-3p,
hsa-miR-181c-5p, hsa-miR-6874-5p, hsa-miR-646, hsa-miR-6804-3p, hsa-miR-4257, hsa-miR-519d-3p, hsa-miR-6748-5p, hsa-miR-6720-5p, hsa-miR-7153-3p, hsa-miR-1293, hsa-miR-6798-5p, hsa-miR-3163, hsa-miR-3529-5p, hsa-miR-203b-3p, hsa-miR-6894-5p, hsa-miR-8089, hsa-miR-1909-3p, hsa-miR-3672, hsa-miR-6126, hsa-miR-920, hsa-miR-548o-3p, hsa-miR-4685-3p, hsa-miR-1306-5p, hsa-miR-6770-5p, hsa-miR-519a-3p,
hsa-miR-296-3p, hsa-miR-222-3p, hsa-miR-5699-3p, hsa-miR-18a-5p, hsa-miR-302c-5p, hsa-miR-6764-3p, hsa-miR-4646-5p, hsa-miR-489-3p, hsa-miR-4504, hsa-miR-106a-5p, hsa-miR-7855-5p, hsa-miR-3688-5p, hsa-miR-877-5p, hsa-miR-15b-3p, hsa-miR-660-3p, hsa-miR-1587, hsa-miR-3934-3p, hsa-miR-3714, hsa-miR-5195-5p, hsa-miR-3929, hsa-miR-377-5p, hsa-miR-4705, hsa-miR-4252, hsa-miR-520f-3p, hsa-miR-33a-3p,
hsa-miR-92b-5p, hsa-miR-6847-5p, hsa-miR-4738-5p, hsa-miR-3674, hsa-miR-631, hsa-miR-4677-3p, hsa-let-7a-5p, hsa-miR-7-5p, hsa-miR-6781-3p, hsa-miR-1914-5p, hsa-miR-3148, hsa-miR-3924, hsa-miR-516b-5p, hsa-miR-3126-3p, hsa-miR-2278, hsa-miR-558, hsa-miR-4505, hsa-miR-548ay-5p, hsa-miR-34a-5p, hsa-miR-1228-3p, hsa-miR-6756-3p, hsa-miR-4795-5p, hsa-miR-185-5p, hsa-miR-6134, hsa-miR-6788-5p,
hsa-miR-4700-3p, hsa-miR-4679, hsa-miR-4668-3p, hsa-miR-130a-3p, hsa-miR-3937, hsa-miR-508-5p, hsa-miR-656-3p, hsa-miR-557, hsa-miR-4282, hsa-miR-155-5p, hsa-miR-670-3p, hsa-miR-6715b-3p, hsa-miR-6858-3p, hsa-miR-5590-3p, hsa-miR-6732-3p, hsa-miR-5590-5p, hsa-miR-6869-5p, hsa-miR-4801, hsa-miR-548p, hsa-miR-574-5p, hsa-miR-429, hsa-miR-4436a, hsa-miR-323b-5p, hsa-miR-656-5p, hsa-miR-6778-3p,
hsa-miR-5197-5p, hsa-miR-30a-5p, hsa-miR-301a-3p, hsa-miR-1248, hsa-miR-4487, hsa-miR-99a-5p, hsa-miR-4642, hsa-miR-376c-3p, hsa-miR-6848-3p, hsa-miR-520b-3p, hsa-miR-569, hsa-let-7e-5p, hsa-miR-650, hsa-miR-6871-5p, hsa-miR-4790-5p, hsa-miR-6829-3p, hsa-miR-5697, hsa-miR-5089-5p, hsa-miR-548v, hsa-miR-892c-3p, hsa-miR-6864-3p, hsa-miR-3190-5p, hsa-miR-524-5p, hsa-miR-3120-5p, hsa-miR-193b-3p,
hsa-miR-6727-3p, hsa-miR-3658, hsa-miR-412-3p, hsa-miR-5187-3p, hsa-miR-502-5p, hsa-miR-3974, hsa-miR-483-5p, hsa-miR-4720-3p, hsa-miR-887-5p, hsa-miR-23a-5p, hsa-miR-20a-5p, hsa-miR-548j-3p, hsa-miR-873-3p, hsa-miR-30c-2-3p, hsa-miR-5579-5p, hsa-miR-4701-3p, hsa-miR-4538, hsa-miR-548g-5p, hsa-miR-3140-3p, hsa-miR-6841-5p, hsa-miR-4296, hsa-miR-6746-5p, hsa-miR-660-5p, hsa-miR-3173-5p, hsa-miR-548d-3p,
hsa-miR-4434, hsa-miR-664a-5p, hsa-miR-376b-3p, hsa-miR-6768-3p, hsa-miR-494-5p, hsa-miR-6844, hsa-miR-30e-5p, hsa-miR-376a-3p, hsa-miR-512-3p, hsa-miR-1266-3p, hsa-miR-543, hsa-miR-548f-5p, hsa-miR-6892-3p, hsa-miR-765, hsa-miR-4478, hsa-miR-25-3p, hsa-miR-663b, hsa-miR-181d-5p, hsa-miR-4673, hsa-miR-548c-5p, hsa-miR-218-5p, hsa-miR-488-3p, hsa-miR-4650-3p, hsa-miR-7111-5p, hsa-miR-504-3p,
hsa-miR-203a-3p, hsa-miR-6891-5p, hsa-miR-764, hsa-miR-6880-5p, hsa-miR-4699-3p, hsa-miR-556-3p, hsa-miR-562, hsa-miR-1267, hsa-miR-4723-5p, hsa-miR-4775, hsa-miR-6752-3p, hsa-miR-516b-3p, hsa-miR-4693-3p, hsa-miR-6791-3p, hsa-miR-3137, hsa-miR-215-5p, hsa-miR-449a, hsa-miR-7162-5p, hsa-miR-655-5p, hsa-miR-136-3p, hsa-miR-5701, hsa-miR-5690, hsa-miR-520c-5p, hsa-miR-6783-3p, hsa-miR-2110,
hsa-miR-6845-3p, hsa-miR-6749-3p, hsa-miR-7113-5p, hsa-miR-6510-3p, hsa-miR-3202, hsa-miR-3187-5p, hsa-miR-523-5p, hsa-miR-3935, hsa-miR-607, hsa-miR-122-5p, hsa-miR-548t-3p, hsa-miR-518c-5p, hsa-miR-665, hsa-miR-548aj-3p, hsa-miR-744-5p, hsa-miR-4306, hsa-miR-3619-5p, hsa-miR-196a-3p, hsa-miR-3135b, hsa-miR-6851-5p, hsa-miR-661, hsa-miR-140-3p, hsa-miR-7847-3p, hsa-miR-4495, hsa-miR-6882-3p,
hsa-miR-615-3p, hsa-miR-3136-3p, hsa-miR-708-3p, hsa-miR-548n, hsa-miR-6884-5p, hsa-miR-591, hsa-miR-4639-5p, hsa-miR-6759-3p, hsa-miR-4454, hsa-miR-362-3p, hsa-miR-6129, hsa-miR-619-3p, hsa-miR-20a-3p, hsa-miR-5003-3p, hsa-miR-7151-3p, hsa-miR-522-5p, hsa-miR-548g-3p, hsa-miR-4743-3p, hsa-miR-187-5p, hsa-miR-6777-3p, hsa-miR-520a-3p, hsa-miR-6769b-5p, hsa-miR-6801-5p, hsa-miR-588, hsa-miR-4639-3p,
hsa-miR-192-3p, hsa-miR-4473, hsa-miR-196a-5p, hsa-miR-6776-5p, hsa-miR-4287, hsa-miR-5692a, hsa-miR-802, hsa-miR-195-5p, hsa-miR-3529-3p, hsa-miR-6867-3p, hsa-miR-6127, hsa-miR-1825, hsa-miR-6739-5p, hsa-miR-4715-3p, hsa-miR-3689d, hsa-miR-6739-3p, hsa-miR-6501-5p, hsa-miR-510-3p, hsa-miR-125a-3p, hsa-miR-499a-5p, hsa-miR-1271-3p, hsa-miR-7157-5p, hsa-miR-3680-3p, hsa-miR-4509, hsa-miR-3913-5p,
hsa-miR-4768-3p, hsa-miR-335-3p, hsa-miR-5196-5p, hsa-miR-383-3p, hsa-miR-526b-3p, hsa-miR-3177-5p, hsa-miR-4270, hsa-miR-6796-5p, hsa-miR-5693, hsa-miR-449c-5p, hsa-miR-10a-3p, hsa-miR-211-3p, hsa-miR-4485-3p, hsa-miR-3190-3p, hsa-miR-4643, hsa-miR-4319, hsa-miR-762, hsa-miR-1301-5p, hsa-miR-146a-5p, hsa-miR-6889-5p, hsa-miR-548o-5p, hsa-miR-518d-5p, hsa-miR-3194-5p, hsa-miR-7108-5p, hsa-miR-578,
hsa-miR-1301-3p, hsa-miR-297, hsa-miR-548s, hsa-miR-548ah-3p, hsa-miR-15b-5p, hsa-miR-4793-3p, hsa-miR-202-3p, hsa-miR-671-5p, hsa-miR-4729, hsa-miR-1911-5p, hsa-miR-4662a-3p, hsa-miR-151a-5p, hsa-miR-3662, hsa-let-7c-5p, hsa-miR-519a-5p, hsa-miR-3688-3p, hsa-miR-367-5p, hsa-miR-326, hsa-miR-5571-5p, hsa-miR-1233-5p, hsa-miR-4254, hsa-miR-4728-3p, hsa-miR-6792-3p, hsa-miR-519b-5p, hsa-miR-197-3p,
hsa-miR-372-5p, hsa-miR-216a-3p, hsa-miR-548aj-5p, hsa-miR-4486, hsa-miR-6793-3p, hsa-miR-1271-5p, hsa-miR-4670-3p, hsa-miR-3128, hsa-miR-6804-5p, hsa-miR-130a-5p, hsa-miR-410-5p, hsa-miR-5194, hsa-miR-548ae-5p, hsa-miR-26b-5p, hsa-miR-4723-3p, hsa-miR-6799-5p, hsa-miR-6786-3p, hsa-miR-7106-5p, hsa-miR-3609, hsa-miR-302e, hsa-miR-363-5p, hsa-miR-6753-3p, hsa-miR-4269, hsa-miR-1229-5p, hsa-miR-193a-3p,
hsa-miR-6887-5p, hsa-miR-3661, hsa-miR-6754-3p, hsa-miR-3191-3p, hsa-miR-139-3p, hsa-miR-548au-3p, hsa-miR-6861-5p, hsa-miR-6754-5p, hsa-miR-6729-5p, hsa-miR-197-5p, hsa-miR-3664-3p, hsa-miR-1283, hsa-miR-548bb-5p, hsa-miR-6090, hsa-miR-6860, hsa-miR-4722-3p, hsa-miR-1468-3p, hsa-miR-195-3p, hsa-miR-4458, hsa-miR-4521, hsa-miR-6825-5p, hsa-miR-4769-5p, hsa-miR-6880-3p, hsa-miR-4695-5p, hsa-miR-518a-5p,
hsa-miR-4755-3p, hsa-miR-3065-3p, hsa-miR-5582-3p, hsa-miR-337-5p, hsa-miR-548al, hsa-miR-125b-5p, hsa-miR-5698, hsa-miR-484, hsa-miR-3618, hsa-miR-4790-3p, hsa-miR-518e-5p, hsa-miR-668-3p, hsa-miR-299-3p, hsa-miR-4437, hsa-miR-92a-3p, hsa-miR-520d-3p, hsa-miR-153-5p, hsa-miR-2467-3p, hsa-miR-4802-3p, hsa-miR-922, hsa-miR-921, hsa-miR-8062, hsa-miR-1305, hsa-miR-18a-3p, hsa-miR-6731-5p,
hsa-miR-636, hsa-miR-4513, hsa-miR-4305, hsa-miR-505-3p, hsa-miR-6862-3p, hsa-miR-4657, hsa-miR-3916, hsa-miR-1262, hsa-miR-486-5p, hsa-miR-371b-5p, hsa-miR-2681-5p, hsa-miR-6773-3p, hsa-miR-4659b-3p, hsa-miR-595, hsa-miR-4433a-3p, hsa-miR-6502-3p, hsa-miR-7856-5p, hsa-miR-590-5p, hsa-miR-516a-3p, hsa-miR-493-3p, hsa-miR-1233-3p, hsa-miR-653-5p, hsa-miR-587, hsa-miR-6734-5p, hsa-miR-548d-5p,
hsa-miR-4739, hsa-miR-532-5p, hsa-miR-545-5p, hsa-miR-2682-5p, hsa-miR-3183, hsa-miR-548ac, hsa-miR-4648, hsa-miR-7113-3p, hsa-miR-4430, hsa-miR-509-3-5p, hsa-miR-4659a-3p, hsa-miR-3116, hsa-miR-26a-5p, hsa-miR-511-3p, hsa-miR-100-5p, hsa-miR-4324, hsa-miR-4744, hsa-miR-6729-3p, hsa-miR-6859-5p, hsa-miR-520f-5p, hsa-miR-4666a-5p, hsa-miR-519b-3p, hsa-miR-3692-3p, hsa-miR-6795-3p, hsa-miR-6762-3p,
hsa-miR-6746-3p, hsa-miR-6083, hsa-miR-6787-3p, hsa-miR-192-5p, hsa-miR-155-3p, hsa-miR-6722-3p, hsa-miR-7162-3p, hsa-miR-3160-5p, hsa-miR-30b-3p, hsa-miR-224-5p, hsa-miR-4300, hsa-miR-4802-5p, hsa-miR-761, hsa-miR-6777-5p, hsa-miR-6736-3p, hsa-miR-6502-5p, hsa-miR-580-5p, hsa-miR-4747-5p, hsa-miR-452-5p, hsa-miR-2115-5p, hsa-miR-6882-5p, hsa-miR-6500-5p, hsa-miR-10a-5p, hsa-miR-1343-5p, hsa-miR-6742-3p,
hsa-miR-4753-5p, hsa-miR-1197, hsa-miR-6761-5p, hsa-miR-342-3p, hsa-miR-4279, hsa-miR-127-5p, hsa-miR-548c-3p, hsa-miR-376a-2-5p, hsa-miR-3616-5p, hsa-miR-559, hsa-miR-552-3p, hsa-miR-136-5p, hsa-miR-1200, hsa-miR-4760-5p, hsa-miR-4731-3p, hsa-miR-889-3p, hsa-miR-526a-5p, hsa-miR-4789-5p, hsa-miR-6722-5p, hsa-miR-6124, hsa-miR-548x-3p, hsa-miR-6824-5p, hsa-miR-6783-5p, hsa-miR-3157-5p, hsa-miR-141-3p,
hsa-miR-548h-5p, hsa-miR-302c-3p, hsa-miR-6875-3p, hsa-miR-148a-3p, hsa-miR-4680-5p, hsa-miR-93-3p, hsa-miR-130b-5p, hsa-miR-3977, hsa-miR-4451, hsa-miR-6501-3p, hsa-miR-4432, hsa-miR-1296-5p, hsa-miR-27b-3p, hsa-miR-3192-5p, hsa-miR-5002-5p, hsa-miR-3663-5p, hsa-miR-449b-3p, hsa-miR-4728-5p, hsa-miR-338-3p, hsa-miR-548aq-5p, hsa-miR-6838-5p, hsa-miR-1182, hsa-miR-4438, hsa-miR-6864-5p, hsa-miR-548av-3p,
hsa-miR-28-3p, hsa-miR-4271, hsa-miR-4450, hsa-miR-6811-3p, hsa-miR-3689b-3p, hsa-miR-149-5p, hsa-miR-6867-5p, hsa-miR-513c-5p, hsa-miR-96-5p, hsa-miR-498-5p, hsa-miR-4674, hsa-miR-6086, hsa-miR-6728-3p, hsa-miR-219a-1-3p, hsa-miR-7154-3p, hsa-miR-98-5p, hsa-miR-5692b, hsa-miR-548y, hsa-let-7g-5p, hsa-miR-550b-2-5p, hsa-miR-6840-3p, hsa-miR-1178-3p, hsa-miR-6790-3p, hsa-miR-369-3p, hsa-miR-5591-5p,
hsa-miR-7705, hsa-miR-6893-5p, hsa-miR-7160-5p, hsa-miR-6771-3p, hsa-miR-6894-3p, hsa-miR-769-3p, hsa-miR-6824-3p, hsa-miR-1343-3p, hsa-miR-509-5p, hsa-miR-101-3p, hsa-miR-548ap-3p, hsa-miR-4483, hsa-miR-3175, hsa-miR-4691-5p, hsa-miR-519d-5p, hsa-miR-8055, hsa-miR-200a-3p, hsa-miR-4322, hsa-miR-6130, hsa-miR-601, hsa-miR-6780a-5p, hsa-miR-3191-5p, hsa-miR-758-5p, hsa-miR-4652-3p, hsa-miR-374a-3p,
hsa-miR-4436b-5p, hsa-miR-6778-5p, hsa-miR-496, hsa-miR-3613-3p, hsa-miR-520h, hsa-miR-612, hsa-miR-3187-3p, hsa-miR-6507-3p, hsa-miR-6745, hsa-miR-3689a-3p, hsa-miR-4477b, hsa-miR-4649-5p, hsa-miR-6873-5p, hsa-miR-4284, hsa-miR-3941, hsa-miR-3679-3p, hsa-miR-1227-3p, hsa-miR-4428, hsa-miR-6890-3p, hsa-miR-9-5p, hsa-miR-744-3p, hsa-miR-1245b-3p, hsa-miR-6797-5p, hsa-miR-4714-5p, hsa-miR-302d-3p,
hsa-miR-600, hsa-miR-527, hsa-miR-371a-5p, hsa-miR-4753-3p, hsa-miR-223-5p, hsa-miR-7853-5p, hsa-miR-493-5p, hsa-miR-6807-5p, hsa-miR-4759, hsa-miR-6726-5p, hsa-miR-4789-3p, hsa-miR-374a-5p, hsa-miR-4519, hsa-miR-6510-5p, hsa-miR-487a-3p, hsa-miR-4725-5p, hsa-miR-6511b-5p, hsa-miR-6889-3p, hsa-miR-548j-5p, hsa-miR-4536-5p, hsa-miR-186-5p, hsa-miR-4453, hsa-let-7b-5p, hsa-miR-513a-3p, hsa-miR-551b-5p,
hsa-miR-124-5p, hsa-miR-23b-5p, hsa-miR-3127-3p, hsa-miR-616-5p, hsa-miR-1252-5p, hsa-miR-6805-5p, hsa-miR-455-3p, hsa-miR-301b-3p, hsa-miR-6077, hsa-miR-891a-3p, hsa-miR-4477a, hsa-miR-4500, hsa-miR-548as-5p, hsa-miR-5093, hsa-miR-4709-3p, hsa-miR-4733-5p, hsa-miR-548ae-3p, hsa-miR-30c-5p, hsa-miR-4424, hsa-miR-548a-5p, hsa-miR-6089, hsa-miR-4779, hsa-miR-451a, hsa-miR-382-5p, hsa-miR-624-3p,
hsa-miR-2682-3p, hsa-miR-4676-3p, hsa-miR-550a-5p, hsa-miR-126-5p, hsa-miR-4448, hsa-miR-5581-5p, hsa-miR-548av-5p, hsa-miR-142-3p, hsa-miR-5589-5p, hsa-miR-548z, hsa-miR-567, hsa-miR-3942-5p, hsa-miR-345-3p, hsa-miR-548au-5p, hsa-miR-4524b-5p, hsa-miR-548ah-5p, hsa-miR-181a-5p, hsa-miR-10b-5p, hsa-miR-4310, hsa-miR-659-3p, hsa-miR-651-3p, hsa-miR-5587-5p, hsa-miR-670-5p, hsa-miR-202-5p, hsa-miR-4645-5p,
hsa-miR-759, hsa-miR-1251-3p, hsa-miR-4485-5p, hsa-let-7i-5p, hsa-miR-766-5p, hsa-miR-17-5p, hsa-miR-6832-5p, hsa-miR-549a-3p, hsa-miR-4772-3p, hsa-miR-188-5p, hsa-miR-6856-5p, hsa-miR-4297, hsa-miR-8085, hsa-miR-6833-5p, hsa-miR-6866-5p, hsa-miR-6821-3p, hsa-miR-34b-5p, hsa-miR-6744-5p, hsa-miR-6817-3p, hsa-miR-150-5p, hsa-miR-548h-3p, hsa-miR-30c-1-3p, hsa-miR-335-5p, hsa-miR-6511a-5p, hsa-miR-6854-5p,
hsa-miR-4531, hsa-miR-513c-3p, hsa-miR-6720-3p, hsa-miR-3152-5p, hsa-miR-4725-3p, hsa-miR-3675-3p, hsa-miR-4803, hsa-miR-548ad-5p, hsa-miR-548ap-5p, hsa-miR-1265, hsa-miR-4644, hsa-miR-6800-3p, hsa-miR-4471, hsa-miR-423-5p, hsa-miR-676-5p, hsa-miR-4712-3p, hsa-miR-6819-3p, hsa-miR-548e-5p, hsa-miR-1321, hsa-miR-5683, hsa-miR-4262, hsa-miR-1-3p, hsa-miR-4667-5p, hsa-miR-550a-3-5p, hsa-miR-1910-3p,
hsa-miR-103a-3p, hsa-miR-544b, hsa-miR-5586-3p, hsa-miR-5088-3p, hsa-miR-548am-3p, hsa-miR-4701-5p, hsa-miR-1292-5p, hsa-miR-6079, hsa-miR-3650, hsa-miR-3143, hsa-miR-29a-5p, hsa-miR-411-3p, hsa-miR-23b-3p, hsa-miR-513a-5p, hsa-miR-4777-5p
